Organism: Mus musculus
Source: Enrichr library KOMP2 Mouse Phenotypes 2022
Set type: genes associated with a phenotype
Resource: https://www.mousephenotype.org/

Genes (73):
Nxn Dnase1l2 Nub1 Gbx1 Btbd7 Zbtb5 Dbnl Rab3gap2 Sh3rf1 Ahsa1 Dpp3 Rabgap1 Tex2 Ppfia2 Cib3 Nos1ap Hipk4 Ppat Cdkn1b Plekha5 Ptp4a1 Nbas Fbn2 Pard3 Nmt2
Obp2a Mapkapk2 Sra1 Gdf6 Dnmbp Mettl5 Sox2 Col18a1 Bmp4 Plxna4 Spidr Stoml1 Ccdc34 Aif1 Tmem11 Pex6 Apmap Rcc2 Ehmt1 Trim39 Cant1 Pepd Arl2bp Hmcn1 Ik
Ppfibp2 Rxfp2 Egr1 Prdm5 Bach2 Bmpr1b Olfml2b Dnm1l Col1a2 Rnf168 Plekhm1 Slc7a11 Pitx2 Sptlc3 Cidec Kdm8 Etfb Tfap2b Agbl1 Pcsk6 Shmt2 Spin1 Zbtb16

Gene list: Abnormal Optic Disk Morphology (MP:0008259)
